# ZNF580

Organism: Homo sapiens
Source: miEAA, NPInter mature

microRNAs (16):
hsa-miR-1293 hsa-miR-147a hsa-miR-1915-3p hsa-miR-2110 hsa-miR-3132 hsa-miR-3179 hsa-miR-34b-3p hsa-miR-4268 hsa-miR-4287 hsa-miR-4291 hsa-miR-449c-3p hsa-miR-491-3p hsa-miR-608 hsa-miR-663b hsa-miR-922 hsa-miR-92a-2-5p
